Organism: Homo sapiens
Source: Alliance of Genome Resources disease annotations
Evidence codes: IAGP association of genotype and phenotype

Associated genes (1):
- COX7B (cytochrome c oxidase subunit 7B): implicated, IAGP

Disease: linear skin defects with multiple congenital anomalies 2
A linear skin defects with multiple congenital anomalies characterized by linear skin defects, microcephaly, facial dysmorphism, and other congenital anomalies that has material basis in heterozygous mutation in the COX7B gene on chromosome Xq21.1.
Identifier: DOID:0111877
Synonyms: APLCC; COX7B-RELATED CONDITION; LSDMCA2; reticulolinear aplasia cutis congenita with microcephaly, facial dysmorphism, and other congenital anomalies
Parent terms: is a X-linked dominant disease; is a MLS syndrome; is a microcephaly; is a ectodermal dysplasia; is a Craniofacial Abnormalities
